Set: Locally Metastatic Malignant Neoplasm
Species: Homo sapiens
Database: Harmonizome dataset DisGeNET Gene-Disease Associations
Link: https://www.disgenet.org/browser/0/1/0/C1334411
Set type: disease
Association: gene-disease associations curated from genetic association studies
Measurement: genetic association by data aggregation from genome-wide association and other genetic association studies

Genes (7):
CALM3, BRCA1, CAMKMT, KRIT1, CALM2, BRCA2, CALM1
